# PMC10242022__F1

Organism: Homo sapiens
Source: Harmonizome dataset PFOCR Pathway Figure Associations 2024
Set type: pathway
Association: protein-pathway associations extracted from figures in published literature
Measurement: association by literature curation

Protein kinases on carbon metabolism: potential targets for alternative chemotherapies against toxoplasmosis (Pathway Figure Optical Character Recognition, )

Genes (8):
- PPAT (phosphoribosyl pyrophosphate amidotransferase)
- HK1 (hexokinase 1)
- PPCS (phosphopantothenoylcysteine synthetase)
- PANK1 (pantothenate kinase 1)
- PPCDC (phosphopantothenoylcysteine decarboxylase)
- BCKDK (branched chain keto acid dehydrogenase kinase)
- GAPDH (glyceraldehyde-3-phosphate dehydrogenase)
- FAS (Fas cell surface death receptor)

Study: PMC10242022
Link: https://pfocr.wikipathways.org/figures/PMC10242022__F1.html
